Kniest Like Dysplasia Lethal
Homo sapiens, Rat Genome Database disease ontology annotations

Identifier: DOID:9005084
Synonyms: Arthrosis, flat face, hypotonia, short neck and macrocephaly; lethal Kniest-like syndrome
Parent terms: is a hereditary multiple exostoses; is a polyhydramnios; is a Hyaline Membrane Disease; is a Macrocephaly
Evidence codes: IAGP association of genotype and phenotype

Genes annotated directly (1):
- HSPG2 (heparan sulfate proteoglycan 2): IAGP from ClinVar; IAGP from ClinVar PMID:11279527; IAGP from ClinVar PMID:17576681; 6 more
